Organism: Mus musculus
Source: Gene Ontology annotations
Aspect: biological process
Evidence codes: IEA electronic annotation; ISO sequence orthology; ISS sequence or structural similarity

Genes annotated directly (1):
- Spink13 (serine peptidase inhibitor, Kazal type 13): involved in, ISS; ISO; IEA

GO term: negative regulation of acrosome reaction
Any process that stops, prevents or reduces the frequency, rate or extent of acrosome reaction.
Identifier: GO:1902225
Synonyms: down regulation of acrosome reaction; down-regulation of acrosome reaction; downregulation of acrosome reaction
Parent terms: is a regulation of acrosome reaction; is a negative regulation of reproductive process
Regulates: negatively regulates acrosome reaction
